Organism: Macaca mulatta
Source: Gene Ontology annotations
Aspect: biological process
Evidence codes: IBA biological aspect of ancestor; IEA electronic annotation

Genes annotated directly (2):
- CTNS (cystinosin, lysosomal cystine transporter): involved in, IEA
- MFSD12 (major facilitator superfamily domain containing 12): involved in, IEA; IBA

Further genes annotated to more specific terms (12):
PMEL, A0A1I7Q488, APPL1, GIPC1, ATP7A, RAPGEF2, ASIP, CDH3, TYRP1, ZEB2, OPN3, WNT5A

GO term: regulation of melanin biosynthetic process
Any process that alters the frequency, rate or extent of the chemical reactions and pathways resulting in the formation of melanin.
Identifier: GO:0048021
Synonyms: regulation of melanin anabolism; regulation of melanin biosynthesis; regulation of melanin formation; regulation of melanin synthesis
Parent terms: is a regulation of secondary metabolite biosynthetic process
Regulates: regulates melanin biosynthetic process
Child terms with annotated genes: negative regulation of melanin biosynthetic process (4); positive regulation of melanin biosynthetic process (10)
